YY1 GM12878 HG19
Homo sapiens, ChEA3, ENCODE ChIP-seq library

Content: genes bound by the factor in one ENCODE ChIP-seq experiment

Putative targets (1851):
ABCA17P, ABCB6, ABCB8, ABLIM3, ABR, ABT1, ACAD10, ACAD9, ACCS, ACKR3, ACP2, ACSF3, ACTL6A, ACTN4, ACTR3C, ACTR5, ACTR6, ADAM17, ADAM22, ADAP1, ADH5, ADHFE1, AFMID, AFTPH, AGBL2,
AGL, AGO3, AGPS, AICDA, AIDA, AIM2, AIP, AK7, AKAP17A, AKR1B1, AKR7A2, AKT1S1, ALAD, ALDOA, ALG10B, ALG12, ALKBH1, ALKBH2, ALKBH3, ALKBH8, ALS2, ALYREF, AMDHD2, ANAPC4, ANAPC7,
ANKRD13A, ANKRD39, ANKRD49, ANKRD52, ANO8, ANTKMT, AP1G1, AP1M1, AP1S3, AP2A2, AP2B1, AP3B1, AP3M1, APBA3, APBB2, API5, APOA2, APOBEC3C, APOM, APRT, ARB2BP, ARF3, ARF4, ARFGAP1, ARFGEF1,
ARFIP2, ARHGAP30, ARHGAP33, ARHGEF2, ARID1A, ARL10, ARL2, ARL2-SNX15, ARL2BP, ARL5B, ARL8A, ARMC9, ARPC1A, ARPC5L, ARPP19, ARRDC2, ARV1, ASCC2, ASF1A, ATF7IP2, ATG16L1, ATG4A, ATG4D, ATN1, ATP10D,
ATP11B, ATP13A2, ATP2A3, ATP5F1D, ATP5IF1, ATP5MC3, ATP5MF, ATP5MF-PTCD1, ATP5PB, ATP5PF, ATP5PO, ATP6V0A1, ATP6V1C1, ATP6V1F, ATP6V1G1, ATR, ATRIP, ATRN, ATXN2, ATXN7L1, ATXN7L2, AURKA, AXIN1, B2M, B4GALNT1,
B4GALT7, B9D2, BAK1, BAP1, BAZ2B, BBIP1, BBS5, BBS9, BCKDK, BCL2L2, BCL2L2-PABPN1, BCL3, BCL7C, BCOR, BDH2, BEND6, BET1, BET1L, BIN3, BIRC5, BLCAP, BLOC1S5, BLOC1S5-TXNDC5, BLZF1, BMS1P4,
BOLA3, BPGM, BPNT1, BRAP, BRD3, BRD7, BRD8, BRD9, BRF2, BRMS1, BROX, BRWD1, BSCL2, BTRC, BUB1B, BYSL, C1QBP, C1QL4, C1RL, CAB39L, CAGE1, CALCOCO2, CALM1, CAMKMT, CAMLG,
CAMSAP1, CANX, CAPRIN1, CARD16, CARD8, CARD8-AS1, CARS1, CASC2, CASP10, CASP3, CATSPER2P1, CBL, CBLN2, CBR1, CBX3, CBX5, CBX7, CBY2, CC2D1A, CCDC117, CCDC124, CCDC127, CCDC13, CCDC137, CCDC15,
CCDC152, CCDC163, CCDC191, CCDC28A, CCDC34, CCDC66, CCDC86, CCDC87, CCDC88A, CCDC90B, CCNA2, CCNI2, CCNJ, CCNK, CCNT2, CCT3, CCT6A, CCT6B, CCZ1B, CD164, CD200, CD274, CD320, CD55, CD80,
CD99P1, CDADC1, CDC25A, CDC26, CDC37L1, CDC42BPB, CDC42SE2, CDC45, CDCA8, CDCP1, CDK1, CDK11A, CDK11B, CDK12, CDK14, CDK5RAP2, CDK5RAP3, CDK6, CDK7, CDKAL1, CDKL3, CDKN2AIP, CDKN2C, CENPE, CENPK,
CENPL, CEP152, CEP350, CEP72, CFAP263, CFAP53, CFDP1, CHAMP1, CHCHD7, CHD2, CHD4, CHD8, CHERP, CHM, CHML, CHMP4B, CHST2, CHTOP, CHUK, CIAO3, CIB1, CILK1, CINP, CISD1, CKAP2L,
CLCN7, CLDN1, CLEC2D, CLK1, CLN3, CLNS1A, CNIH4, CNNM3, CNOT1, CNPPD1, COA3, COA4, COASY, COG4, COL8A2, COLGALT1, COMMD2, COMMD4, COMMD5, COMMD9, COMT, COMTD1, COPS5, COPS7B, COPZ1,
COQ5, COX16, COX17, COX6A1, COX7B, CPEB4, CPNE7, CPSF4, CRADD, CREB3, CREBL2, CRLS1, CRYZ, CS, CSDE1, CSNK1A1, CSNK2A1, CSPP1, CSRNP2, CSTF1, CSTF2, CSTF2T, CSTF3, CTNNB1, CTR9,
CTSC, CTU2, CUX1, CWC22, CWC27, CWF19L2, CXXC1, CYB561, CYB561D2, CYFIP2, CYTH2, CYTH3, DANCR, DAPK1, DARS1, DARS2, DBF4B, DBT, DCAF16, DCAF6, DCAKD, DCDC1, DCP1A, DCTN6, DDA1,
DDB1, DDIT3, DDX17, DDX18, DDX19B, DDX20, DDX39A, DDX39B, DDX47, DEDD, DELE1, DENR, DERL3, DESI2, DFFA, DGAT2, DHDDS, DHDH, DHFR, DHODH, DHRS1, DHX35, DHX40, DHX58, DHX8,
DIAPH3, DIMT1, DLD, DLGAP5, DNAJA1, DNAJC14, DNAJC17, DNAJC24, DNAJC27, DNAJC27-AS1, DNAL1, DNTTIP1, DNTTIP2, DOLPP1, DOP1A, DPAGT1, DPCD, DPH2, DPH5, DPH6, DPH7, DPM3, DPP3, DPP7, DPP9,
DPY19L4, DSCC1, DSTYK, DTL, DTX3, DUS1L, DUSP18, DXO, DYNC1LI1, DYNC2I2, DYNLL1, E2F4, E2F6, EBPL, ECD, ECE2, ECH1, ECHS1, EDC3, EEA1, EEF1A1, EEF1G, EFCAB14, EFCAB7, EFHD1,
EFHD2, EI24, EID3, EIF2AK4, EIF2B3, EIF3B, EIF3D, EIF3E, EIF3G, EIF3K, EIF4A2, EIF4E2, EIF4EBP3, EIF4G2, EIF4H, EIF5A, EIF5B, EIPR1, ELAC2, ELF1, ELOC, ELOVL6, EMC1, EMC3, EMC4,
EMC6, EMG1, ENGASE, ENOX2, ENTPD3-AS1, ENTREP3, EPM2AIP1, ERAL1, ERBB2, ERCC8, ERH, ERI3, ERLIN1, ERLIN2, ERMAP, ERMP1, ERO1A, ERP29, ESPL1, ESS2, ETHE1, ETNK1, EVL, EXD2, EXD3,
EXOC2, EXOSC2, EXOSC3, EYA3, FAHD2A, FAM131A, FAM13B, FAM162A, FAM43A, FAM50B, FAM86FP, FAM86HP, FAN1, FANCC, FANCM, FANK1, FARP2, FARSA, FASTKD2, FASTKD4, FBF1, FBL, FBXL19, FBXL19-AS1, FBXL6,
FBXL8, FBXO11, FBXO22, FBXO34, FBXO36, FBXO38, FBXW8, FBXW9, FCRLA, FGD6, FGF14-IT1, FGF9, FHIP2B, FIBP, FIZ1, FKBP14, FKBPL, FKRP, FLCN, FLT3LG, FOCAD, FOXM1, FOXN3, FOXRED2, FSCN1,
FSD1, FSD1L, FSIP1, FTO, FTSJ3, FTX, FUBP1, FUZ, FYRD1, FZD3, G6PD, GABARAPL2, GABPA, GABPB2, GAK, GALM, GAR1, GART, GATB, GATC, GCN1, GEMIN2, GEMIN8P4, GEN1, GET3,
GFI1, GFM1, GFPT1, GGT7, GIMAP2, GINS1, GIT2, GLB1L, GLCCI1, GLG1, GLI4, GLOD4, GLS, GLT8D1, GLYR1, GMEB1, GNA13, GNAI3, GNAL, GNB1, GNG3, GNL3L, GNPAT, GNPTAB, GOLGA5,
GORASP2, GOT2, GPALPP1, GPAT4, GPATCH3, GPATCH4, GPBP1, GPBP1L1, GPCPD1, GPHRA, GPKOW, GPS1, GRAMD1C, GRB2, GSTA4, GSTCD, GSTM1, GTF2E1, GTPBP4, GUSBP1, GUSBP4, GXYLT1, H1-0, H1-10, H1-10-AS1,
H1-2, H2AC12, H2AC25, H2AC6, H2AZ1, H2BC12, H2BC4, H3-3A, H3C6, H3P6, H4C13, H4C6, H4C8, HACD2, HACD3, HACL1, HADHB, HAUS2, HAUS5, HCFC1, HDDC3, HDLBP, HELB, HELQ, HIC1,
HIGD1A, HIPK1, HLF, HLTF, HMG20A, HMGB1, HMGXB3, HNRNPA1, HNRNPA1L2, HNRNPA1P10, HNRNPA2B1, HNRNPU, HOOK2, HOTAIRM1, HOXB4, HPS1, HPS3, HPS4, HSBP1, HSCB, HSP90B1, HSPA13, HSPA4, HSPA8, HSPA9,
HTATSF1, HYCC1, IARS1, ICMT, ICOSLG, IDH2, IDH3B, IDH3G, IFI16, IFI44, IFNAR1, IFT38, IFT46, IGDCC4, IK, IL12RB1, IL6R, ILF2, IMP4, IMPACT, ING3, ING4, INO80, INO80B, INO80B-WBP1,
INPP5A, INPP5B, INPP5D, INPP5E, INTS1, INTS12, INTS5, INTS6L, INTS9, INTU, INVS, IP6K2, IPO13, IQCB1, IQCC, IQGAP3, IRF2BPL, IRF8, ISCU, ITFG1, ITGAL, ITGB7, IWS1, JDP2, JMJD7,
JMJD7-PLA2G4B, JPT1, JPX, JUND, KANSL2, KANSL3, KAT2A, KAT2B, KAT7, KAT8, KATNB1, KBTBD3, KBTBD4, KBTBD8, KCMF1, KCTD16, KCTD18, KCTD5, KDM4C, KDM5B, KHDC4, KIAA0040, KIAA0753, KIAA0825, KIAA1586,
KIF16B, KIF18A, KIF20A, KIF3B, KIF9, KLHDC3, KLHL18, KLHL21, KLHL26, KLHL9, KNL1, KNTC1, KRAS, KRR1, KRTCAP2, KXD1, KYAT1, L3MBTL2, LACC1, LACTB2, LAMTOR1, LARS2, LATS2, LCP2, LEMD2,
LENG8, LGALS8-AS1, LIMK2, LIN7B, LINC00240, LINC00265, LINC00426, LIPT1, LIX1, LLPH, LPAR1, LRPPRC, LRRC14, LRRC36, LRRC40, LRRC41, LRRC57, LRRC59, LRRC61, LRRC75B, LRRC8A, LRRK2, LRSAM1, LRWD1, LSM10,
LSM3, LSM4, LSP1, LTV1, LUC7L3, LY9, LYRM7, MAGOHB, MALAT1, MAN1A1, MANEAL, MAP1LC3B, MAP1LC3B2, MAP2K2, MAP2K7, MAP3K7, MAP7D1, MAPK3, MAPKBP1, MARCHF6, MARCHF8, MARCHF9, MARCKSL1, MARS1, MAT2A,
MAVS, MBIP, MBOAT1, MCAT, MCEE, MCM2, MCM3, MCPH1, MCU, MDH1, MDH1B, MDM4, MEAF6, MED1, MED10, MED12L, MED15, MED18, MED23, MED24, MED25, MELTF, MEST, METTL15, METTL16,
METTL18, METTL2A, METTL2B, METTL3, METTL5, MFN1, MGAT4B, MICAL3, MIER2, MIGA1, MIMS1, MIOS, MIR100HG, MIR1248, MIR1538, MIR181A2HG, MIR196A1, MIR3143, MIR3175, MIR3184, MIR3652, MIR3917, MIR3928, MIR423, MIR4258,
MIR4469, MIR4674, MIR4707, MIR4734, MIR564, MIR632, MIR718, MIX23, MKKS, MKNK2, MLH1, MMACHC, MNX1, MOCOS, MORC4, MORN1, MPC2, MPDU1, MPHOSPH10, MPI, MPV17, MRPL11, MRPL28, MRPL35, MRPL39,
MRPL42, MRPL46, MRPL47, MRPL49, MRPL51, MRPL52, MRPS11, MRPS17, MRPS2, MRPS26, MRPS27, MRPS31, MRPS7, MT1X, MTCH1, MTDH, MTERF1, MTERF4, MTFP1, MTHFSD, MTMR1, MTMR10, MTMR8, MTO1, MTRF1,
MVD, MXI1, MYBBP1A, MYL12B, MYLK-AS1, MYO18A, MYO1G, N4BP2L1, N4BP2L2, N4BP3, NAA35, NABP2, NACC1, NAIF1, NANS, NAPB, NAPSB, NARF, NAT9, NAXE, NBPF10, NCAPG2, NCBP1, NCKAP1L, NCKAP5L,
NDUFA13, NDUFA2, NDUFA3, NDUFA9, NDUFAF1, NDUFB10, NDUFB3, NDUFB5, NDUFB7, NDUFS3, NDUFS4, NDUFS6, NDUFV1, NECAP1, NECAP2, NEK4, NEK9, NELFB, NET1, NEU1, NFE2L1, NGDN, NHLRC1, NIBAN3, NIP7,
NIPA2, NIPBL, NISCH, NKAPP1, NKTR, NMD3, NME1, NME1-NME2, NME7, NMT1, NMUR1, NOA1, NOD1, NOL6, NOP2, NOP53, NOSIP, NOTCH2NLA, NPAT, NR1H3, NR6A1, NRROS, NSD1, NSD2, NSL1,
NSRP1, NUCLEOLIN, NUDCD3, NUDT13, NUDT4, NUDT4B, NUF2, NUFIP1, NUP133, NUP155, NUP205, NUP214, NUP35, NUP85, NVL, OAS3, ODAD3, OGA, OGFOD1, OGFOD2, OIP5, OLA1, OMA1, OPA1, ORC1,
ORC5, ORMDL2, ORMDL3, OSGEPL1, OTUD6B, OXA1L, OXR1, OXSR1, P2RY11, P2RY8, P4HTM, PABIR1, PABPC4, PACC1, PAFAH2, PAM, PANK2, PANK3, PAPOLA, PAQR3, PBK, PBRM1, PCBP1, PCBP1-AS1, PCDHGA10,
PCYOX1L, PDCD10, PDCD5, PDIA5, PDP1, PDPK1, PDRG1, PDS5B, PDZD9, PEDS1, PEDS1-UBE2V1, PEF1, PEX1, PEX11G, PEX12, PEX13, PEX3, PFDN5, PFKM, PGAP1, PGBD1, PGS1, PHB2, PHF12, PHF20L1,
PHF21A, PHIP, PHKG2, PHLDA1, PHOSPHO2, PI4K2B, PICK1, PIGG, PIGQ, PIK3AP1, PIM3, PIN1, PINK1, PIP4K2C, PIP5K1C, PITPNA, PKIG, PLA2G15, PLAAT3, PLAGL2, PLCB3, PLD6, PLEK, PLEKHA1, PLEKHM1P1,
PLOD3, PLPBP, PLPP7, PLRG1, PLXNB2, PMS2, PMS2P3, PNISR, PNKD, PNKP, POF1B, POGZ, POLA2, POLG, POLL, POLQ, POLR1E, POLR2C, POLR2E, POLR2H, POLR2J, POLR2J3, POLR2J4, POLR2K, POLR2L,
POLR3GL, POMT1, POR, PPA1, PPCDC, PPCS, PPFIA1, PPHLN1, PPIB, PPIF, PPM1F, PPP1R15A, PPP1R21, PPP2CB, PPP2R3C, PPP2R5A, PPP2R5E, PPP3CC, PPP4R2, PPP6C, PPP6R3, PRAF2, PRDM15, PRDM2, PRDM4,
PRDX4, PRELID1, PREPL, PRICKLE1, PRICKLE3, PRKAB1, PRKAG1, PRKCSH, PRKN, PRKRIP1, PRMT3, PRORP, PRORSD1P, PRPF18, PRPF38A, PRPSAP1, PRR14, PRRT3, PSMA3, PSMB4, PSMB5, PSMB6, PSMB7, PSMC3IP, PSMC5,
PSMD1, PSMD10, PSMD13, PSMD4, PSMD5, PSMD6, PSMD8, PSME1, PSME3, PTBP1, PTCD2, PTMA, PTPN1, PTPN22, PTRH1, PUM3, PUS3, PWP2, PXMP4, PXT1, QARS, QPRT, QRSL1, R3HCC1, R3HDM1,
RAB11A, RAB12, RAB33B, RAB3GAP1, RAB3GAP2, RAB5C, RAB7A, RAB8A, RABEP1, RABL3, RACGAP1, RACK1, RAD18, RAD21-AS1, RAD52, RAD54L, RALB, RANBP10, RANBP6, RARS1, RARS2, RASAL2, RASSF5, RB1CC1, RBAK,
RBBP4, RBBP9, RBM14, RBM14-RBM4, RBM17, RBM23, RBM25, RBM39, RBM45, RBM48, RBM8A, RBMX, RBX1, RCAN1, RCBTB1, RELL1, RELT, RETREG3, RFT1, RFX1, RFX2, RGS14, RHEB, RHOA, RHOC,
RIC3, RIIAD1, RILPL2, RIT1, RMND5A, RMND5B, RNASEH1, RNASEK, RNF114, RNF121, RNF122, RNF123, RNF216P1, RNF7, ROCK2, RP9P, RPA2, RPAIN, RPE, RPL10, RPL10A, RPL12, RPL13A, RPL13AP5, RPL14,
RPL22, RPL23A, RPL26L1, RPL31, RPL35A, RPL36, RPL36AL, RPL37, RPL38, RPL39L, RPL4, RPL41, RPL7A, RPL7L1, RPRD1A, RPRD2, RPS10, RPS10-NUDT3, RPS23, RPS26, RPS27, RPS29, RPS2P32, RPS3, RPS6,
RPS6KB2, RPS7, RPS9, RPTOR, RPUSD2, RRM1, RRN3, RRP1, RRP15, RRP7A, RRP8, RSAD1, RSPH14, RSRC1, RSRC2, RTL6, RTN4IP1, RUFY2, RUVBL1, RYK, S100A13, SACK1G, SACM1L, SAFB2, SAMD15,
SAP18, SAP30BP, SARNP, SART1, SART3, SASS6, SAXO6, SBNO2, SCAMP5, SCAND2P, SCARB1, SCLY, SCO1, SCRN1, SCRN2, SCYL3, SDCBP, SDHAP3, SDR42E1, SEC22B, SEC23A, SEC23B, SEC23IP, SEC61A1, SEC61B,
SECISBP2L, SEL1L, SELENOK, SELPLG, SEMA6A, SEMA7A, SEPHS2, SEPTIN2, SEPTIN7, SERPINB9, SESTD1, SETD1B, SETD6, SETX, SEZ6, SF3A3, SF3B1, SF3B3, SF3B5, SFSWAP, SFXN4, SGO1, SGO2, SGPL1, SH3GL1,
SH3RF1, SHKBP1, SHOC2, SHQ1, SIDT1, SIDT2, SIKE1, SIPA1L3, SIRT2, SIRT4, SIRT6, SIVA1, SKA1, SKAP1, SKIC8, SKP2, SLAIN2, SLC14A2, SLC19A1, SLC20A1, SLC25A16, SLC25A17, SLC25A22, SLC25A36, SLC25A44,
SLC25A5, SLC25A5-AS1, SLC25A6, SLC2A8, SLC30A5, SLC30A6, SLC31A2, SLC35A2, SLC35B3, SLC35E1, SLC35E3, SLC35G1, SLC36A1, SLC37A3, SLC38A6, SLC38A7, SLC38A9, SLC39A11, SLC39A9, SLC3A2, SLC49A4, SLC4A1AP, SLC52A2, SLC71A1, SLC7A11,
SLC7A5P2, SLIRP, SLMAP, SMARCD3, SMCHD1, SMG5, SMG8, SMUG1, SMYD3, SMYD4, SNAP25, SNAPC5, SNAPIN, SNHG1, SNHG5, SNHG7, SNIP1, SNORA81, SNORD12, SNORD12B, SNORD12C, SNORD15A, SNORD16, SNORD18A, SNORD18B,
SNORD2, SNORD22, SNORD25, SNORD26, SNORD27, SNORD28, SNORD29, SNORD30, SNORD31, SNORD32A, SNORD61, SNRNP27, SNRNP48, SNRPB2, SNX18, SNX19, SNX27, SNX5, SOCS5, SON, SOS1, SP100, SP140, SPAG16, SPATA20,
SPC24, SPC25, SPEF1, SPEN, SPIDR, SPIN2B, SPOCK1, SPSB2, SPTLC1, SPTLC2, SREK1, SREK1IP1, SRGN, SRP14, SRPRA, SRRD, SRRM2, SRRT, SRSF11, SRSF3, SSR3, ST3GAL3, ST3GAL5, ST6GALNAC6, STAG3L4,
STAMBP, STARD4, STAT1, STAU1, STEAP1, STK11IP, STK16, STK4, STMN1, STOML1, STRADB, STRIP1, STX18, STYK1, SUGT1P3, SULF2, SUMF1, SUMO1, SUMO2, SUPT4H1, SUPT7L, SUV39H2, SYAP1, SYNGR2, SYP,
SYS1-DBNDD2, SYTL1, SZT2, TACO1, TADA3, TAF13, TAF15, TAF1A, TALDO1, TAPT1-AS1, TATDN2, TBC1D10B, TBC1D17, TBC1D2, TBC1D2B, TBC1D9B, TBCEL, TCEA1, TCERG1, TCP11L1, TECPR2, TEFM, TEKT4P2, TERF2, TET2,
TEX10, TEX261, TEX9, TFAP4, TFIP11, TFRC, TGS1, THADA, THAP1, THAP2, THOC1, THOP1, THSD1P1, TIMM10, TIMM10B, TIMM17A, TIMM9, TIMMDC1, TINF2, TKFC, TLE3, TLN1, TLR10, TM2D1, TM9SF4,
TMA7, TMBIM1, TMBIM6, TMCC2, TMED1, TMED10, TMED8, TMEM101, TMEM116, TMEM117, TMEM129, TMEM131, TMEM131L, TMEM134, TMEM145, TMEM14A, TMEM170A, TMEM18, TMEM183A, TMEM183BP, TMEM186, TMEM187, TMEM209, TMEM35B, TMEM39A,
TMEM39B, TMEM41A, TMEM42, TMEM53, TMEM68, TMEM79, TMEM91, TMOD2, TMUB1, TNKS2, TNPO1, TNPO2, TOB2, TOMM22, TOMM40L, TOMM5, TOMM7, TOP3B, TOPBP1, TOR1AIP2, TOR1B, TP53, TPGS1, TPH2, TPR,
TPX2, TRA2B, TRAK2, TRAPPC3, TRIM23, TRIP11, TRIP13, TRMT10B, TRMT10C, TRMT6, TSEN34, TSEN54, TSLIG1, TSR2, TTC1, TTC21B, TTC27, TTC8, TTK, TUBB2A, TUSC2, TVP23B, TXLNB, TXNDC15, TXNDC17,
TXNDC9, TYW2, TYW3, UBA1, UBA3, UBC, UBE2A, UBE2E1, UBE2I, UBE2W, UBE3B, UBE3D, UBE4A, UBFD1, UBXN1, UFC1, UFD1, UGGT1, ULBP3, ULK3, UNC45A, UNC93B1, UPF3B, UQCR10, UQCRFS1,
UQCRH, UQCRQ, URB2, UROD, USF1, USO1, USP28, USP3, USP30, USP39, USP46, UTP20, UTP6, VAMP1, VBP1, VCPIP1, VEZF1, VEZT, VMA12, VMA22, VPS11, VPS13D, VPS29, VPS37D, VPS4A,
VPS53, VPS72, VPS8, VRK1, VTA1, VTRNA1-1, VTRNA1-2, VTRNA1-3, WARS2, WASHC2A, WASHC2C, WASHC4, WDPCP, WDR24, WDR26, WDR31, WDR33, WDR48, WDR54, WDR7, WDR74, WDR77, WFDC3, WIPF2, WIPI2,
WRAP53, XAF1, XIST, XKR4, XPC, YBEY, YBX1, YEATS2, YKT6, YWHAH, ZBBX, ZBED1, ZBED5, ZBED8L, ZBTB11, ZBTB20, ZBTB3, ZBTB39, ZC3H10, ZC3H12A, ZC3H18, ZC3H3, ZC3H7B, ZC3HAV1L, ZCCHC4,
ZCRB1, ZDBF2, ZDHHC1, ZDHHC13, ZFAND1, ZFAS1, ZFC3H1, ZFHX2, ZFYVE1, ZKSCAN4, ZKSCAN7, ZKSCAN8, ZMAT2, ZMIZ1, ZMYM1, ZMYM4, ZNF101, ZNF132, ZNF134, ZNF14, ZNF141, ZNF143, ZNF148, ZNF16, ZNF169,
ZNF174, ZNF175, ZNF2, ZNF207, ZNF211, ZNF212, ZNF224, ZNF226, ZNF227, ZNF23, ZNF230, ZNF235, ZNF239, ZNF25, ZNF256, ZNF276, ZNF283, ZNF284, ZNF285, ZNF286A, ZNF3, ZNF317, ZNF324B, ZNF326, ZNF331,
ZNF346, ZNF35, ZNF350, ZNF354A, ZNF354B, ZNF37BP, ZNF396, ZNF397, ZNF408, ZNF410, ZNF418, ZNF432, ZNF445, ZNF451, ZNF473, ZNF484, ZNF490, ZNF501, ZNF513, ZNF524, ZNF530, ZNF549, ZNF551, ZNF552, ZNF554,
ZNF559-ZNF177, ZNF564, ZNF568, ZNF572, ZNF580, ZNF582, ZNF585A, ZNF585B, ZNF587, ZNF593, ZNF605, ZNF613, ZNF614, ZNF615, ZNF619, ZNF621, ZNF625, ZNF625-ZNF20, ZNF649, ZNF688, ZNF689, ZNF696, ZNF707, ZNF71, ZNF764,
ZNF771, ZNF772, ZNF773, ZNF784, ZNF785, ZNF805, ZNF808, ZNF815P, ZNF830, ZNF90, ZNFX1, ZNHIT1, ZNHIT3, ZNHIT6, ZPBP, ZPR1, ZRANB3, ZSCAN16, ZSCAN20, ZSCAN21, ZSCAN31, ZSWIM1, ZSWIM6, ZUP1, ZWILCH,
ZZZ3
